dorsal fin
Danio rerio, Alliance of Genome Resources curated wild-type expression

Median fin that is located on the dorsal surface of the fish.

Identifier: ZFA:0001173
Parent terms: is a median fin
Child terms with annotated genes: apical ectodermal ridge dorsal fin (9); dorsal fin musculature (8); mesenchyme dorsal fin (1); dorsal fin skeleton (7)
Aspect: zebrafish anatomy

Genes expressed here (28):
- icn (ictacalcin): (Larval:Day 5, RNA in situ) PMID:18275604
- hoxa11a (homeobox A11a): (Larval:Protruding-mouth, RNA in situ) PMID:29719716; (Larval:Day 6, RNA in situ) PMID:29719716; 2 more
- smyd1a (SET and MYND domain containing 1a): (Larval:Protruding-mouth, RNA in situ)
- twist1b (twist family bHLH transcription factor 1b): (Pharyngula:Prim-25, RNA in situ) PMID:17685477
- egfl6 (EGF like domain multiple 6): (Pharyngula:Prim-5, RNA in situ) PMID:25952972
- gdf6a (growth differentiation factor 6a): (Segmentation:26+ somites, RNA in situ) PMID:7734395
- bmp2a (bone morphogenetic protein 2a): (Larval:Days 7-13, RNA in situ) PMID:15567728; (Larval:Days 14-20, RNA in situ) PMID:15567728
- sox9a (SRY-box transcription factor 9a): (Juvenile:Days 30-44, RNA in situ) PMID:17948314
- ca2 (carbonic anhydrase 2): (Adult, western) PMID:28096348
- agr1 (anterior gradient 1): (Hatching:Long-pec, RNA in situ) PMID:25630240
- cd63 (CD63 molecule): (Hatching:Long-pec, RNA in situ); (Larval:Protruding-mouth, RNA in situ); 1 more
- bmp2b (bone morphogenetic protein 2b): (Larval:Days 14-20, RNA in situ) PMID:15567728; (Larval:Days 7-13, RNA in situ) PMID:15567728
- myl1 (myosin, light chain 1, alkali; skeletal, fast): (Larval:Day 5, RNA in situ); (Hatching:Long-pec, RNA in situ)
- aldh1l1 (aldehyde dehydrogenase 1 family, member L1): (Adult, western) PMID:28096348
- col2a1a (collagen, type II, alpha 1a): (Larval:Days 7-13, RNA in situ) PMID:17948314
- apoeb (apolipoprotein Eb): (Larval:Days 21-29, RNA in situ) PMID:10090147; (Juvenile:Days 30-44, RNA in situ) PMID:10090147; 1 more
- nog3 (noggin 3): (Larval:Days 7-13, RNA in situ) PMID:17948314
- bmp7b (bone morphogenetic protein 7b): (Hatching:Long-pec, RNA in situ) PMID:18602348
- serpinb1l1 (serpin peptidase inhibitor, clade B (ovalbumin), member 1, like 1): (Adult, RT-PCR) PMID:36772997
- wnt5b (wingless-type MMTV integration site family, member 5b): (Pharyngula:Prim-25, RNA in situ); (Pharyngula:Prim-15, RNA in situ)
- hs3st3b1b (heparan sulfate-glucosamine 3-sulfotransferase 3B1b): (Pharyngula:Prim-5, RNA in situ) PMID:26436547
- zbtb7b (zinc finger and BTB domain containing 7B): (Larval:Days 7-13, immunohistochemistry) PMID:33994355; (Larval:Day 4, immunohistochemistry) PMID:33994355
- scinla (scinderin like a): (Adult, RT-PCR) PMID:17548429
- gjb8 (gap junction protein beta 8): (Pharyngula:Prim-5, RNA in situ) PMID:20737512
- robo2 (roundabout, axon guidance receptor, homolog 2 (Drosophila)): (Adult, RT-PCR) PMID:16625395
- slc43a2a (solute carrier family 43 member 2a): (Adult, RT-PCR) PMID:34534441
- serpinb1l3 (serpin peptidase inhibitor, clade B (ovalbumin), member 1, like 3): (Adult, RT-PCR) PMID:36772997
- wnt11 (wingless-type MMTV integration site family, member 11): (Pharyngula:Prim-25, RNA in situ); (Hatching:Long-pec, RNA in situ)

Further genes annotated to more specific terms (13):
- adamts9 (ADAM metallopeptidase with thrombospondin type 1 motif, 9)
- bglap (bone gamma-carboxyglutamate protein)
- dlx5a (distal-less homeobox 5a)
- fgf8a (fibroblast growth factor 8a)
- il17rd (interleukin 17 receptor D)
- im:7150988 (im:7150988)
- lamb1a (laminin subunit beta 1a)
- ogna (osteoglycin, paralog a)
- rbp4 (retinol binding protein 4, plasma)
- shha (sonic hedgehog signaling molecule a)
- sp8a (sp8 transcription factor a)
- spint1a (serine peptidase inhibitor, Kunitz type 1 a)
- vcana (versican a)
